Organism: Candidozyma auris
Source: Gene Ontology annotations
Aspect: biological process
Evidence codes: IEA electronic annotation

Genes annotated directly (3):
- B9J08_001109: acts upstream of or within, IEA
- B9J08_001675: acts upstream of or within, IEA
- B9J08_002845: acts upstream of or within, IEA

GO term: Okazaki fragment processing involved in mitotic DNA replication
Any DNA replication, Okazaki fragment processing that is involved in mitotic cell cycle DNA replication.
Identifier: GO:1903461
Synonyms: DNA replication, Okazaki fragment processing involved in DNA replication involved in S phase involved in mitotic cell cycle; DNA replication, Okazaki fragment processing involved in DNA replication involved in S-phase involved in mitotic cell cycle; DNA replication, Okazaki fragment processing involved in mitotic nuclear cell cycle DNA replication
Parent terms: is a DNA replication, Okazaki fragment processing; is a mitotic cell cycle process; part of mitotic DNA replication
